Organism: Homo sapiens
Source: ChEA3 tissue library, osteoblast
Content: genes co-expressed with the factor in samples of this tissue

Co-expressed genes (300):
MATR3, ICE2, ZNF660, ZRANB3, NPAT, STAG2, NR1D2, ZNF250, ZBTB37, ZNF43, PDS5B, NUDT3, CENPC, ZNF280D, CEP57, FAM135A, AGO1, CTDSPL2, CTNNB1, ALG10B, ZNF254, RIF1, KIAA1143, PHACTR3, THUMPD1,
ACVR2B, NRDE2, SPTLC3, ZNF639, BTF3L4, ZBTB35, SANBR, PHIP, PCM1, GPBP1, ZNF619, TBC1D31, IRAK1BP1, PMP2, SETMAR, PHF14, ELF2, DIS3L, ZNF675, PTBP2, RBSN, BMPR1A, TBC1D32, CCNI, ZBTB8A,
CNTLN, ELK4, BEND6, DPH6, APPL1, TEX35, MPHOSPH9, PHF3, PMS1, SHPRH, N4BP2, ANGEL2, ZDHHC15, ZNF624, VAPA, KCNIP4, EML6, CYP46A1, GCFC2, PDE8A, UBE2D4, CDKAL1, ZNF480, ZNF19, CCDC83,
CTNNAL1, ARL5A, ZNF876P, OTULIN, PALS2, NUP133, CPSF2, SCLT1, TRMT5, STXBP4, NFX1, ZNF347, SMAD5, ALMS1, ARPIN, SCCPDH, ARHGAP28, SP3, LECT2, ASNSD1, ZNF426, CEP295, FER, RAB33B, TMOD3,
MRPS30, RASGEF1B, ZNF484, RAP2A, FGFR2, ARID2, TDRD3, ADGB, MOB1A, MRE11, TPR, PRKD3, WDR35, PTPN4, SLC22A25, ZNF678, EPC2, NHLRC2, SMU1, SETBP1, METTL6, ZNF487, DBR1, FAT4, ZNF124,
ZBTB10, EYA4, EPC1, PTPRG, PER3, FAM120C, ZNF100, CASP8AP2, HMGN2P46, MTPAP, SLC24A2, VMA21, CEP162, AP3B2, RP11-484L7.2, SIAH1, PEX1, CLPX, ZNF829, TMC2, USP37, DELEC1, DRC3, KAT7, AQR,
SBF2, PDZD7, MATCAP2, RMP64, ZNF652, PRDM5, SLC4A10, BAZ2B, ARHGEF12, RP11-437B10.1, MTAP, CEP68, DZIP3, IFT38, ATP6V0A2, ZNF780A, RP11-646I6.3, MYNN, RB1CC1, SPATA6L, CWF19L2, HLTF, ALG9, ZNF264, TBC1D5,
TRAPPC3L, ACSM3, TMEM209, MED21, SERAC1, DCP2, STK3, ZNF141, CAND1, CAPS2, HMCN1, RP11-1023L17.1, CIBAR1, LRRC58, NUTM2D, CEP57L1, FCRL5, ZBTB44, NFATC3, MPPED2, AC104304.4, CREB1, LCLAT1, GALNT1, ZNF519,
POT1, ZNF184, GNRHR, DCUN1D1, MDM4, ABRAXAS1, SERPINA10, PDS5A, GGNBP1, ASPA, ARHGAP15, MTNR1B, IGFL4, KCNB1, SEC22C, AKR7L, CCDC171, SENP7, ANKAR, ZNF573, ZSCAN2, ZNF501, PLCE1, ICA1L, IPO11,
STAG1, RP11-212D19.5, SMCHD1, MMS22L, ZNF268, ZNF543, PDE7B, MAP3K2, ZNF704, ATE1, GTPBP10, CCDC169, RFX3, FOXP1, CNKSR3, ITPRID1, LSAMP, FBXO15, ZNF33A, ZNF571, CEP97, TEX9, FAABTP, DENND6A, PARD3,
PRDM14, CEP44, ZNF680, ABO, SRBD1, BCL2, ZBP1, BLACE, TIGD1, PCDHB11, FSD1L, ZNF85, CHD1, ARHGAP21, ACSM2B, PHC3, ZFYVE16, PGAP1, RNF138, SPATA17, GALK2, CSDE1, B4GALNT2, MAPK8, KRR1,
ACACA, GLIPR1L1, HDAC4, LCORL, INMT, LILRB4, WWOX, INPP5B, CA5B, THAP12, CRNKL1, SRGAP2C, TET1, AGTPBP1, ERCC6L2, CPS1, SOX4, PPP2R5C, ARPP19, MS4A6A, CNTRL, RGSL1, IGFL2, RO60, ZNF595

Transcription factor: SP4 (Sp4 transcription factor)
